# Nezelof syndrome

Organism: Drosophila melanogaster
Source: Alliance of Genome Resources disease annotations
Evidence codes: IEA electronic annotation

A T cell deficiency that results from the disfunction or underdevelopment of the thymus.

Associated genes (1):
- jumu (jumeau): implicated via orthology, IEA based on FOXN1 (Hsa)

Identifier: DOID:2012
Synonyms: immune defect due to absence of thymus; Nezelof's syndrome; T-cell immunodeficiency with thymic aplasia; thymic aplasia; thymic dysplasia with normal immunoglobulins; TIDTA
Parent terms: is a autosomal recessive disease; is a T cell deficiency
